# Squamous cell carcinoma of the esophagus ORPHA:99977

Organism: Homo sapiens
Source: Enrichr library Orphanet Augmented 2021
Set type: genes associated with a disease
Resource: http://www.orphadata.org/

Genes (104):
- ABI1 (abl interactor 1)
- ACSL5 (acyl-CoA synthetase long chain family member 5)
- AKAP13 (A-kinase anchoring protein 13)
- ALPK1 (alpha kinase 1)
- ANKAR (ankyrin and armadillo repeat containing)
- ANKRD44 (ankyrin repeat domain 44)
- APOL6 (apolipoprotein L6)
- ARAP2 (ArfGAP with RhoGAP domain, ankyrin repeat and PH domain 2)
- ARHGDIB (Rho GDP dissociation inhibitor beta)
- ARHGEF3 (Rho guanine nucleotide exchange factor 3)
- B2M (beta-2-microglobulin)
- BCAS2P2 (BCAS2 pseudogene 2)
- BIN2 (bridging integrator 2)
- CARINH (colitis associated IRF1 antisense regulator of intestinal homeostasis)
- CASP1 (caspase 1)
- CASP4 (caspase 4)
- CASP8 (caspase 8)
- CCDC69 (coiled-coil domain containing 69)
- CD84 (CD84 molecule)
- CFLAR (CASP8 and FADD like apoptosis regulator)
- CMAHP (cytidine monophospho-N-acetylneuraminic acid hydroxylase, pseudogene)
- CNOT6L (CCR4-NOT transcription complex subunit 6 like)
- CREBRF (CREB3 regulatory factor)
- CTBS (chitobiase)
- CTSS (cathepsin S)
- CYLD (CYLD lysine 63 deubiquitinase)
- DAPP1 (dual adaptor of phosphotyrosine and 3-phosphoinositides 1)
- DDX60L (DExD/H-box 60 like)
- DENND2D (DENN domain containing 2D)
- DLEC1 (DLEC1 cilia and flagella associated protein)
- DOCK8 (dedicator of cytokinesis 8)
- DPYD (dihydropyrimidine dehydrogenase)
- DTHD1 (death domain containing 1)
- ELF1 (E74 like ETS transcription factor 1)
- ERP27 (endoplasmic reticulum protein 27)
- EVI2A (ecotropic viral integration site 2A)
- EVI2B (ecotropic viral integration site 2B)
- FBXL3 (F-box and leucine rich repeat protein 3)
- FLACC1 (flagellum associated containing coiled-coil domains 1)
- FYB1 (FYN binding protein 1)
- GBP2 (guanylate binding protein 2)
- GBP3 (guanylate binding protein 3)
- GBP5 (guanylate binding protein 5)
- GIMAP2 (GTPase, IMAP family member 2)
- GPR18 (G protein-coupled receptor 18)
- GPR183 (G protein-coupled receptor 183)
- GPR65 (G protein-coupled receptor 65)
- GSAP (gamma-secretase activating protein)
- GVINP1 (GTPase, very large interferon inducible pseudogene 1)
- HACD4 (3-hydroxyacyl-CoA dehydratase 4)
- HIPK3 (homeodomain interacting protein kinase 3)
- IL16 (interleukin 16)
- IRAK4 (interleukin 1 receptor associated kinase 4)
- IRF1 (interferon regulatory factor 1)
- ITGB2 (integrin subunit beta 2)
- ITK (IL2 inducible T cell kinase)
- ITSN2 (intersectin 2)
- JAK1 (Janus kinase 1)
- JAML (junction adhesion molecule like)
- KCTD18 (potassium channel tetramerization domain containing 18)
- KLHL6 (kelch like family member 6)
- LGALS8 (galectin 8)
- LPAR6 (lysophosphatidic acid receptor 6)
- LYST (lysosomal trafficking regulator)
- MAP3K2 (mitogen-activated protein kinase kinase kinase 2)
- MBNL1 (muscleblind like splicing regulator 1)
- MIA2 (MIA SH3 domain ER export factor 2)
- MORC3 (MORC family CW-type zinc finger 3)
- MR1 (major histocompatibility complex, class I-related)
- MTM1 (myotubularin 1)
- OSTF1 (osteoclast stimulating factor 1)
- PARP9 (poly(ADP-ribose) polymerase family member 9)
- PATL2 (PAT1 homolog 2)
- PCGF5 (polycomb group ring finger 5)
- PHF11 (PHD finger protein 11)
- PIK3CG (phosphatidylinositol-4,5-bisphosphate 3-kinase catalytic subunit gamma)
- PRKCH (protein kinase C eta)
- PTGER4 (prostaglandin E receptor 4)
- PTPN22 (protein tyrosine phosphatase non-receptor type 22)
- PTPRC (protein tyrosine phosphatase receptor type C)
- PYHIN1 (pyrin and HIN domain family member 1)
- RBL2 (RB transcriptional corepressor like 2)
- RNASEL (ribonuclease L)
- RNF6 (ring finger protein 6)
- RRN3P2 (RRN3 pseudogene 2)
- SAMD9 (sterile alpha motif domain containing 9)
- SP100 (SP100 nuclear body protein)
- SP110 (SP110 nuclear body protein)
- SP140L (SP140 like nuclear body protein)
- STK17B (serine/threonine kinase 17b)
- TAGAP (T cell activation RhoGTPase activating protein)
- TANK (TRAF family member associated NFKB activator)
- TAPBPL (TAP binding protein like)
- TCP11L2 (t-complex 11 like 2)
- TGFBR2 (transforming growth factor beta receptor 2)
- TLR1 (toll like receptor 1)
- TMEM71 (transmembrane protein 71)
- TNFSF10 (TNF superfamily member 10)
- TNFSF8 (TNF superfamily member 8)
- TRAF3IP3 (TRAF3 interacting protein 3)
- TRIM38 (tripartite motif containing 38)
- TUT7 (terminal uridylyl transferase 7)
- WWOX (WW domain containing oxidoreductase)
- ZNF800 (zinc finger protein 800)
